ZNF180 (zinc finger protein 180)
Homo sapiens, ChEA3, Enrichr query co-occurrence library

Content: the 300 genes that most often appear with the factor in gene lists submitted for enrichment analysis

Co-occurring genes (298):
EGR1, NCOA3, PDPK1, BHLHE40, ZNF227, ZNF260, HOOK2, LCOR, POLR1G, POLR1B, ZNF184, ZNF45, ZNF91, FEM1C, ZNF43, PXDN, CDKN1A, SGK1, ZNF567, LRIG1, ZNF226, ZNF302, ZNF606, HOOK1, COLEC11,
TRAF3, FANCA, POLR2D, ZNF566, ZNF268, ZNF146, HHAT, HNRNPU, ZNF12, RGS2, GNPDA1, ZNF136, IVNS1ABP, ZNF780A, ZNF551, FZD9, CTDSP2, ZNF420, INSIG1, JUN, ARRDC3, SMARCAD1, AURKB, FOS, MRTFA,
ID3, SVIL, OBI1, DUSP12, BCLAF1, CHD6, ZNF292, HSP90AA1, MYC, ZNF84, NREP, PRNP, ZMYM1, ZFP30, MRPS7, ZNF112, ZBTB18, KLF10, PIGU, ZZZ3, NFIB, MBD1, CHD9, SOAT2, ZNF107,
CADPS2, CITED2, OXR1, ZNF189, LPAR1, SRCAP, SERPINB8, SMC4, MLF2, DUSP6, ABCB1, RHOB, PIK3R1, ZNF92, DMXL1, MRPS12, MKI67, B3GNT2, SNX16, SMC3, ID1, ZNF14, PKN1, IL6ST, ZNF254,
TXNIP, USP1, HSPH1, ZNF235, ID2, SLC38A2, ZNF571, ZNF223, ZNF845, ZNF614, ZNF708, KLF4, TNRC6B, ZNF585A, DDR2, PTBP2, ATAD2, FAM13B, ZNF33B, KLF12, DST, MELTF, CCNG2, SRSF1, ZNF33A,
ZNF419, ZNF329, NR4A1, CCN2, FAT4, DPYSL2, POPDC1, FKBP5, HMGCS1, ZNF426, ZFP82, TOGARAM1, DEK, USP47, DDIT4, BRCA1, ZNF780B, CASP8AP2, CHORDC1, EML1, PGF, MIS18BP1, RESF1, VIM, ANK3,
LUC7L3, ZNF680, NUDT12, CXCL10, UBE3A, RRM1, PCDHB16, ZNF616, JUNB, HLTF, ZFP37, DMTF1, TMPO, NR1D2, ZNF267, ZNF273, INSL6, PDE4DIP, SMC2, ATRX, PAPOLA, IDI1, LRATD2, NRIP1, SMIM29,
SLC22A5, ZBED5, ROCK2, ZNF234, NR3C1, EFNA2, PPIP5K2, BMPR2, EZH2, FOSB, SYNCRIP, OSBPL8, PANK3, MEF2C, ALCAM, ZNF569, ZNF644, ZNF430, ADNP, KRCC1, KITLG, HOMER1, GATD3, KMT5B, ZNF224,
ZNF416, ZNF253, ZNF350, CCNE2, ITPR1, SYTL2, SACS, GABPA, MATR3, KLF9, METAP2, ZNF700, ZNF443, PRKCSH, ZBTB10, DBT, KLHL7, PRSS23, MSMO1, AHI1, SAXO6, FIGNL1, GTPBP4, LGALSL, ZNF283,
THBS1, RBAK, TMEM106B, PSD3, DDX6, PHLDA1, CAND1, CLK4, NFIL3, CELSR1, BRWD1, MSH2, ZNF322P1, ZNF493, FN1, SSX2IP, ATP2B1, FBXO5, SOCS2, MIER3, RNF141, ZNF507, ZNF627, TFAM, BBS10,
BTG2, PRIM2, NR4A2, CISD2, CAMK2N1, TIA1, ZNF711, CEP120, ZNF181, GDF15, MAFB, TIPARP, CCND2, NETO2, IREB2, SIRT1, MDM2, ETAA1, EIF5, RANBP6, ZNF345, PHF3, ZBTB6, PDS5B, MAT2A,
DUSP4, ZFP1, RORA, KRR1, MKNK2, PRIM1, IFRD1, F2R, SLC4A7, KBTBD7, FSTL1, ZNF354A, ZNF222, ZNF611, PMS1, ZNF148, RBL1, PLPP6, WSB1, MMD, SOS2, ENC1, MYCBP2
